# germarium region 2a

Organism: Drosophila melanogaster
Source: FlyBase phenotype annotations (phenotypic class, or the anatomical structure affected)

Anterior region of germarium region 2. Cysts in this region have not been fully enclosed by follicle cells, and directly contact neighboring cysts.

Genes whose perturbation gives this phenotype (2):
- hh (hedgehog): hh<4> PMID:8620839; hh<11> PMID:8620839; hh<hs.PI> PMID:8620839
- BicD (Bicaudal D): BicD<r5> PMID:16971474

Identifier: FBbt:00004870
Parent terms: is a portion of tissue; is a female-specific anatomical entity; part of germarium region 2
